Organism: Homo sapiens
Source: Human Phenotype Ontology gene annotations

Genes with this phenotype in their diseases (7):
- CLDN16 (claudin 16): renal hypomagnesemia 3 (OMIM:248250, 1/1)
- CYP2R1 (cytochrome P450 family 2 subfamily R member 1): Hypocalcemic vitamin D-dependent rickets (ORPHA:289157, obligate)
- LRP5 (LDL receptor related protein 5): Osteoporosis-pseudoglioma syndrome (ORPHA:2788, frequent)
- ENPP1 (ectonucleotide pyrophosphatase/phosphodiesterase 1): Autosomal recessive hypophosphatemic rickets (ORPHA:289176, very frequent)
- CYP27B1 (cytochrome P450 family 27 subfamily B member 1): vitamin D-dependent rickets, type 1A (OMIM:264700, 5/5); Hypocalcemic vitamin D-dependent rickets (ORPHA:289157, obligate)
- DMP1 (dentin matrix acidic phosphoprotein 1): Autosomal recessive hypophosphatemic rickets (ORPHA:289176, very frequent)
- CYP3A4 (cytochrome P450 family 3 subfamily A member 4): vitamin D-dependent rickets, type 3 (OMIM:619073, 2/2)

Phenotype: Decreased circulating calcitriol concentration
The concentration of calcitriol in the blood circulation is below the lower limit of normal.
Identifier: HP:0012052
Synonyms: Low serum 1,25-dihydroxycholecalciferol; Low serum 1,25-dihydroxyvitamin D3; Low serum calcitriol
Parent terms: is a Abnormal circulating vitamin D concentration
